microRNA set: GO0042491 auditory receptor cell differentiation
Species: Homo sapiens
Database: miEAA, miRWalk GO mature

microRNAs (19):
- hsa-miR-335-5p
- hsa-miR-92a-3p
- hsa-miR-34a-5p
- hsa-miR-455-3p
- hsa-miR-26b-5p
- hsa-miR-141-3p
- hsa-miR-877-3p
- hsa-miR-122-5p
- hsa-let-7b-5p
- hsa-miR-98-5p
- hsa-miR-21-5p
- hsa-miR-155-5p
- hsa-miR-200c-3p
- hsa-miR-375-3p
- hsa-miR-524-5p
- hsa-miR-34b-3p
- hsa-miR-18b-5p
- hsa-miR-124-3p
- hsa-miR-148b-3p
